# Rubinstein-Taybi syndrome

Organism: Xenopus laevis
Source: Alliance of Genome Resources disease annotations
Evidence codes: IEA electronic annotation

A syndrome characterized by short stature, moderate to sever intellectual disability, distinctive facial features and broad thumbs and first toes.

Associated genes (4):
- crebbp.L (CREB binding protein L homeolog): implicated via orthology, IEA based on CREBBP (Hsa)
- crebbp.S (CREB binding protein S homeolog): implicated via orthology, IEA based on CREBBP (Hsa)
- ep300.L (E1A binding protein p300 L homeolog): implicated via orthology, IEA based on EP300 (Hsa)
- ep300.S (E1A binding protein p300 S homeolog): implicated via orthology, IEA based on EP300 (Hsa)

Identifier: DOID:1933
Synonyms: broad thumb-hallux syndrome; broad thumbs and great toes, characteristic facies, and impaired intellectual development; broad thumbs and great toes, characteristic facies, and mental retardation; CREBBP-RELATED CONDITION; CREBBP-RELATED DISORDER; RSTS
Parent terms: is a autosomal dominant disease; is a chromosomal deletion syndrome; is a intellectual disability; is a dysostosis; is a Multiple Abnormalities; is a Craniofacial Abnormalities
